Phenotype: somite (part 1 of 2)
Species: Danio rerio
Database: ZFIN single-gene phenotypes, by affected structure or process
Description: Undifferentiated mesodermal components of early trunk or tail segments or metameres, derived from paraxial mesoderm; forms myotomes, sclerotomes and perhaps dermatomes.
Identifier: ZFA:0000155
Parent terms: is a anatomical entity; is a portion of tissue; part of trunk
Child terms with annotated genes: somite 1 (5); somite 5 (4); somite 26 (1); somite 20 (1); somite 30 (1); somite 11 (3); somite 14 (3); somite 17 (2); somite 2 (7); somite 23 (1); somite 27 (1); somite 3 (5); somite 7 (3); somite 12 (4); somite 15 (4); somite 18 (1); somite 21 (1); somite 24 (1); somite 28 (1); somite 4 (5); somite 8 (3); somite 10 (2); somite 13 (3); somite 16 (2); somite 19 (1); somite 22 (1); somite 25 (1); somite 29 (1); somite 6 (3); somite 9 (4); muscle pioneer (111); migratory slow muscle precursor cell (1); somite border (78)
Aspect: zebrafish anatomy

Genes whose perturbation gives this phenotype (517):
- adpgk: (shape) AB + MO2-adpgk ZDB-PUB-191005-6; (shape) AB + MO1-adpgk ZDB-PUB-191005-6
- afp4: (increased width) WT + MO3-afp4 ZDB-PUB-140712-4; (morphology) WT + MO3-afp4 ZDB-PUB-140712-4; (morphology) WT + MO2-afp4 + MO3-afp4 ZDB-PUB-140712-4
- agrn (agrin): (morphology) WT + MO1-agrn ZDB-PUB-061205-2; (decreased size) WT + MO1-agrn ZDB-PUB-061205-2
- agrp: (decreased size) WT + MO1-agrp ZDB-PUB-120727-21
- akap12b: (condensed) WIK/AB + MO2-akap12b ZDB-PUB-070629-13
- aldh1a2: (decreased amount) WT + MO1-aldh1a2 ZDB-PUB-140116-2
- aldh1l1: (shape) WT + MO2-aldh1l1 ZDB-PUB-140513-121; (shape) WT + MO1-aldh1l1 ZDB-PUB-140513-121
- aldoaa: (U-shaped) WT + MO1-aldoaa ZDB-PUB-120510-20; (contractile muscle fiber undulate) WT + MO1-aldoaa ZDB-PUB-120510-20; (contractile muscle fiber disorganized) WT + MO1-aldoaa ZDB-PUB-120510-20
- alox12: (unstructured) AB + MO1-alox12 ZDB-PUB-111207-10
- ambra1a (autophagy and beclin 1 regulator 1a): (morphology) AB + MO1-ambra1a ZDB-PUB-140613-2; (shape) AB + MO1-ambra1a ZDB-PUB-140613-2
- ambra1b: (shape) AB + MO1-ambra1b ZDB-PUB-140613-2
- amer1: (increased distribution) WT + MO3-amer1 ZDB-PUB-190712-5; (spatial pattern) WT + MO3-amer1 ZDB-PUB-190712-5; (absent) WT + MO2-amer1 ZDB-PUB-190712-5
- ammecr1: (morphology) TU + MO3-ammecr1 ZDB-PUB-171204-36; (morphology) TU + MO2-ammecr1 ZDB-PUB-171204-36
- ankrd6b: (increased width) WT + MO1-ankrd6b + MO2-ankrd6b ZDB-PUB-061020-33; (condensed) WT + MO1-ankrd6b + MO2-ankrd6b ZDB-PUB-061020-33
- ap1g1: (shape) WT + MO2-ap1g1 ZDB-PUB-170405-7
- ap1g2: (shape) WT + MO1-ap1g2 ZDB-PUB-170405-7
- apc: (morphology) apc<hu745/hu745> ZDB-PUB-101004-15; (flattened) apc<zf134/zf134> + MO2-apc ZDB-PUB-090429-13
- aph1b: (shape) WT + MO1-aph1b ZDB-PUB-060210-19
- appb: (deformed) WT + MO1-appb ZDB-PUB-090814-7; (decreased width) AB + MO2-appb ZDB-PUB-130722-16; (increased amount) appb<zf3355/zf3355> (AB) ZDB-PUB-200625-3; 1 more
- arhgef28a: (disorganized) WT + MO1-arhgef28a ZDB-PUB-161110-16; (sarcomere absent) WT + MO1-arhgef28a ZDB-PUB-161110-16
- arl13b (ARF like GTPase 13B): (increased width) WT + MO1-arl13b ZDB-PUB-091120-47
- arl4aa: (morphology) WT + TALEN3-arl4aa ZDB-PUB-200403-200
- arl6: (increased width) WT + MO4-arl6 ZDB-PUB-131205-1
- arrb2b: (disorganized) WT + MO1-arrb2b ZDB-PUB-110613-39; (atrophied) WT + MO1-arrb2b ZDB-PUB-150912-14
- atg5: (structure) TU + MO1-atg5 ZDB-PUB-111122-13; (structure) TU + MO2-atg5 ZDB-PUB-111122-13
- atoh8: (U-shaped) AB + MO1-atoh8 + MO5-tp53 ZDB-PUB-100614-28; (cuboid) AB + MO1-atoh8 + MO5-tp53 ZDB-PUB-100614-28; (fused with somite) AB + MO1-atoh8 + MO5-tp53 ZDB-PUB-100614-28; 3 more
- atp1a2a (ATPase Na+/K+ transporting subunit alpha 2a): (morphology) TU + MO1-atp1a2a + MO4-tp53 ZDB-PUB-121102-40; (morphology) TU + MO1-atp1a2a ZDB-PUB-121102-40
- atxn3: (fused with somite) AB + MO1-atxn3 ZDB-PUB-100105-30
- atxn7: (morphology) AB + MO1-atxn7 ZDB-PUB-181118-11
- aurka: (decreased width) WT + MO1-aurka ZDB-PUB-130204-4
- b3galnt2: (U-shaped) WT + MO1-b3galnt2 + MO4-tp53 ZDB-PUB-130313-10
- bap1: (fused with somite) AB + MO1-bap1 ZDB-PUB-100105-30
- bbs1: (broad) WT + MO2-bbs1 ZDB-PUB-131025-1; (increased width) WT + MO1-bbs1 ZDB-PUB-131205-1; (increased width) WT + MO4-bbs1 ZDB-PUB-131205-1; 12 more
- bbs10: (increased length) WT + MO2-bbs10 ZDB-PUB-141203-71; (amorphous) WT + MO1-bbs10 ZDB-PUB-060412-8; (increased length) WT + MO1-bbs10 ZDB-PUB-060412-8; 5 more
- bbs12 (Bardet-Biedl syndrome 12): (increased width) WT + MO1-bbs12 ZDB-PUB-131205-1
- bbs2: (increased width) WT + MO3-bbs2 ZDB-PUB-131205-1; (increased width) WT + MO3-bbs2 ZDB-PUB-140513-124
- bbs4: (shape) WT + MO1-bbs4 ZDB-PUB-071009-3; (amorphous) WT + MO1-bbs4 ZDB-PUB-060412-8; (increased width) WT + MO4-bbs4 ZDB-PUB-140513-226; 9 more
- bbs5: (morphology) TU + MO1-bbs5 ZDB-PUB-190912-3; (increased width) WT + MO1-bbs5 ZDB-PUB-131205-1
- bbs7: (increased width) WT + MO1-bbs7 ZDB-PUB-131107-5; (increased width) WT + MO1-bbs7 ZDB-PUB-140513-124; (increased width) WT + MO1-bbs7 ZDB-PUB-131205-1; 1 more
- bbs9: (increased width) WT + MO3-bbs9 ZDB-PUB-131107-5; (shape) WT + MO3-bbs9 ZDB-PUB-131107-5; (increased width) WT + MO3-bbs9 ZDB-PUB-140513-124; 1 more
- bcl2l16: (filamentous actin deformed) WT + MO1-bcl2l16 + MO4-tp53 ZDB-PUB-130903-36; (morphology) WT + MO2-bcl2l16 + MO4-tp53 ZDB-PUB-130903-36; (morphology) WT + MO1-bcl2l16 + MO4-tp53 ZDB-PUB-130903-36
- blzf1: (sarcomere absent) WT + MO1-blzf1 ZDB-PUB-161110-16; (disorganized) WT + MO1-blzf1 ZDB-PUB-161110-16
- bmp2b: (fused with somite) bmp2b<ta72a/ta72a> (TU) ZDB-PUB-970210-7; (increased width) bmp2b<ta72a/ta72a> (TU) ZDB-PUB-970210-7; (fused with somite) bmp2b<ta72a/ta72a> ZDB-PUB-040216-28; 4 more
- bmp4: (fused with somite) bmp4<st72/st72> ZDB-PUB-070806-2; (increased width) WT + MO2-bmp4 ZDB-PUB-080306-31; (increased width) WT + MO4-bmp4 ZDB-PUB-080306-31
- bmp7a: (circular) bmp7a<ty68a/ty68a> ZDB-PUB-040216-28; (increased width) bmp7a<ty68a/ty68a> ZDB-PUB-040216-28; (circular) WT + MO1-bmp7a ZDB-PUB-040216-28; 5 more
- bmper: (decreased size) WT + MO4-bmper ZDB-PUB-070711-43; (morphology) WT + MO4-bmper ZDB-PUB-070711-43; (morphology) WT + MO3-bmper ZDB-PUB-070711-43; 1 more
- brd2a: (decreased distribution) AB + MO3-brd2a ZDB-PUB-170528-4; (condensed) AB + MO3-brd2a ZDB-PUB-170528-4; (irregularly shaped) AB + MO3-brd2a ZDB-PUB-170528-4
- camk2b2: (malformed) WT + MO2-camk2b2 ZDB-PUB-090407-19
- camk2n2b (calcium/calmodulin dependent protein kinase II inhibitor 2b): (malformed) WT + MO1-camk2n2b + MO4-tp53 ZDB-PUB-101011-53
- carm1: (circular) WT + MO1-carm1 ZDB-PUB-111027-57; (decreased size) WT + MO1-carm1 ZDB-PUB-111027-57; (lacks parts or has fewer parts of type fast muscle cell) WT + MO1-carm1 ZDB-PUB-111027-57
- cav1: (disorganized) WT + MO1-cav1 ZDB-PUB-070625-10; (disorganized) WT + MO2-cav1 ZDB-PUB-061227-25; (deformed) AB + MO4-tp53 + MO6-cav1 ZDB-PUB-100511-22; 7 more
- ccdc28b: (increased width) WT + MO1-ccdc28b ZDB-PUB-051214-11; (shape) WT + MO1-ccdc28b ZDB-PUB-051214-11; (disorganized) WT + MO3-ccdc28b ZDB-PUB-121005-23; 1 more
- ccdc40: (shape) ccdc40<m505> (AB) ZDB-PUB-970210-3
- ccdc80: (increased size) WT + MO1-ccdc80 ZDB-PUB-140911-4; (increased size) WT + MO2-ccdc80 ZDB-PUB-140911-4; (disorganized) WT + MO2-ccdc80 ZDB-PUB-140911-4; 1 more
- ccn2a: (morphology) WT + MO1-ccn2a ZDB-PUB-060906-26; (morphology) WT + MO2-ccn2a ZDB-PUB-060906-26
- cct5 (chaperonin containing TCP1, subunit 5 (epsilon)): (degenerate) cct5<tf212b/tf212b> ZDB-PUB-970210-34; (degenerate) cct5<tf212b> ZDB-PUB-060503-2
- cdc20: (morphology) cdc20<ta94/ta94> ZDB-PUB-970210-5
- cdh1 (cadherin 1, type 1, E-cadherin (epithelial)): (increased width) cdh1<rk3/rk3> ZDB-PUB-050523-7
- cdh2: (fused with somite) cdh2<tb8/tb8> ZDB-PUB-070912-10; (fused with somite) cdh2<tb8/+>; cdh2<tm101/+> ZDB-PUB-070912-10; (increased width) cdh2<p79emcf/p79emcf> ZDB-PUB-071210-3; 8 more
- cdk10: (morphology) WT + MO1-cdk10 + MO4-tp53 ZDB-PUB-130816-36
- cdx4: (condensed) cdx4<tl240a/tl240a> ZDB-PUB-970210-12
- celf1: (asymmetrical) WT + MO1-celf1 + MO2-celf1 ZDB-PUB-120822-15; (shape) WT + MO1-celf1 + MO2-celf1 ZDB-PUB-120822-15
- cemip2: (morphology) cemip2<sk38/sk38> ZDB-PUB-160730-5; (obtuse) cemip2<sk38/sk38> ZDB-PUB-110914-2; (U-shaped) cemip2<sk38/sk38> ZDB-PUB-160730-5
- cep128: (elongated) AB/TL + MO1-cep128 ZDB-PUB-180308-6; (decreased thickness) AB/TL + MO1-cep128 ZDB-PUB-180308-6
- cert1a: (apoptotic) WT + MO2-cert1a ZDB-PUB-080422-17; (apoptotic) WT + MO1-cert1a ZDB-PUB-080422-17; (decreased size) WT + MO1-cert1a ZDB-PUB-080422-17
- cfap20: (decreased length) WT + MO1-cfap20 ZDB-PUB-170525-9
- cftr: (decreased distribution) cftr<scu102/scu102> (AB) ZDB-PUB-201020-34
- chd7: (increased amount) TU + MO8-chd7 ZDB-PUB-160716-5
- chrd: (U-shaped) WT + MO1-chrd ZDB-PUB-150530-3; (U-shaped) WT + MO1-chrd ZDB-PUB-110214-36; (decreased amount) chrd<m52/m52> (AB) ZDB-PUB-970210-6
- chrnd: (fast muscle cell degenerate) chrnd<tj19d/tj19d> ZDB-PUB-080826-9; (slow muscle cell morphology) chrnd<tj19d/tj19d> ZDB-PUB-080826-9
- churc1: (anterior-posterior axis condensed) WT + MO2-churc1 ZDB-PUB-100105-17; (anterior-posterior axis condensed) WT + MO1-churc1 ZDB-PUB-100105-17; (medial-lateral axis increased width) WT + MO2-churc1 ZDB-PUB-100105-17; 7 more
- cited4b: (slow muscle cell decreased amount) WT + MO1-cited4b + MO2-cited4b ZDB-PUB-130710-38
- clasp1b: (circular) clasp1b<hi2820Tg/hi2820Tg> ZDB-PUB-040708-1; (quality) clasp1b<hi2820Tg> ZDB-PUB-060503-2
- clpb: (interneuron decreased amount) e1Tg + MO2-clpb ZDB-PUB-150205-8
- coasy: (decreased distribution) mw29Tg + MO1-coasy ZDB-PUB-161129-5; (shape) AB + MO1-coasy ZDB-PUB-161129-5
- col6a2: (myofibril loose) WT + MO1-col6a2 ZDB-PUB-150913-3
- col6a4a (collagen, type VI, alpha 4a): (myofibril loose) WT + MO1-col6a4a ZDB-PUB-150913-3
- col6a4b: (myofibril loose) WT + MO1-col6a4b ZDB-PUB-150913-3
- copa: (condensed) copa<tn211/tn211> ZDB-PUB-970210-13; (morphology) copa<tm75/tm75> ZDB-PUB-970210-9; (size) copa<tn211/tn211> ZDB-PUB-060503-2; 14 more
- copb1: (size) copb1<tr278/tr278> ZDB-PUB-060503-2; (morphology) copb1<tk56a/tk56a> ZDB-PUB-970210-9; (condensed) copb1<ty230/ty230> ZDB-PUB-970210-13; 15 more
- copb2: (size) copb2<tr222b/tr222b> ZDB-PUB-060503-2; (morphology) copb2<tr222b/tr222b> ZDB-PUB-970210-9; (condensed) copb2<tm18a/tm18a> ZDB-PUB-970210-13; 7 more
- cops6: (fused with somite) AB + MO1-cops6 ZDB-PUB-100105-30
- crebbpa: (decreased distribution) WT + MO3-crebbpa ZDB-PUB-150812-3
- csrp1a (cysteine and glycine rich protein 1a): (condensed) WT + MO1-csrp1a + MO2-csrp1a ZDB-PUB-070629-32; (decreased length) WT + MO1-csrp1a + MO2-csrp1a ZDB-PUB-070629-32; (increased width) WT + MO1-csrp1a + MO2-csrp1a ZDB-PUB-070629-32
- ctcf: (mislocalised) ctcf<upo370/upo370> ZDB-PUB-210915-2; (disorganized) WT + MO4-ctcf ZDB-PUB-110207-26; (shape) WT + MO4-ctcf ZDB-PUB-110207-26; 5 more
- ctnna1: (morphology) WT + MO1-ctnna1 ZDB-PUB-120106-13
- ctnnd1: (decreased thickness) WT + MO2-ctnnd1 ZDB-PUB-120823-4; (decreased thickness) WT + MO3-ctnnd1 ZDB-PUB-120823-4; (broad) WIK/AB + MO3-ctnnd1 ZDB-PUB-220824-30; 2 more
- ctnnd2b: (increased length) WT + Mo3-ctnnd2b ZDB-PUB-150326-2
- ctsba: (spatial pattern) ctsba<p24bdth/+> (TL) ZDB-PUB-160220-5
- cxadr: (morphology) AB + MO1-cxadr ZDB-PUB-071210-42; (morphology) AB + MO2-cxadr ZDB-PUB-071210-42
- cxcl12a: (cellular quality) WT + MO4-cxcl12a ZDB-PUB-070212-29
- cxcl12b (C-X-C motif chemokine ligand 12b): (cellular quality) WT + MO1-cxcl12b ZDB-PUB-070212-29
- cxcr4a (C-X-C motif chemokine receptor 4a): (cellular quality) WT + MO1-cxcr4a ZDB-PUB-070212-29; (morphology) WT + MO2-cxcr4a ZDB-PUB-070523-28; (increased amount) AB + MO2-cxcr4a ZDB-PUB-170714-14; 1 more
- cxcr4b: (cellular quality) cxcr4b<t26035/t26035> ZDB-PUB-070212-29; (cellular quality) WT + MO2-cxcr4b ZDB-PUB-070212-29
- cygb1: (decreased amount) cygb1<sud20/sud20> (RW) ZDB-PUB-201229-21
- cyp26a1: (spatial pattern) WT + MO1-cyp26a1 ZDB-PUB-061116-11
- dact2: (increased width) WT + MO1-dact2 ZDB-PUB-041115-3; (flat) WT + MO1-dact2 ZDB-PUB-041115-3
- dag1: (intersegmental vessel disorganized) y1Tg + MO1-dag1 ZDB-PUB-110921-31; (intersegmental vessel absent) y1Tg + MO1-dag1 ZDB-PUB-110921-31; (myoseptum deformed) y1Tg + MO1-dag1 ZDB-PUB-110921-31
- ddx39ab: (decreased amount) ddx39ab<nju203Gt/nju203Gt> ZDB-PUB-180418-14
- ddx6: (morphology) WIK + MO1-ddx6 ZDB-PUB-160805-3
- ddx61 (DEAD (Asp-Glu-Ala-Asp) box helicase 61): (morphology) WIK + MO1-ddx61 ZDB-PUB-160805-3
- def6a: (morphology) WT + MO2-def6a ZDB-PUB-111115-2; (morphology) WT + MO1-def6a ZDB-PUB-111115-2
- dharma: (quality) dharma<i2> ZDB-PUB-060503-2; (quality) dharma<th211/th211> ZDB-PUB-060503-2; (fused with somite) dharma<m168/m168> (AB) ZDB-PUB-970210-10; 3 more
- dhfr: (decreased length) WT + MO1-dhfr + MO3-dhfr ZDB-PUB-111129-31; (shape) WT + MO1-dhfr + MO3-dhfr ZDB-PUB-111129-31
- dhx34: (malformed) WT + MO1-dhx34 ZDB-PUB-110119-26; (malformed) WT + MO2-dhx34 ZDB-PUB-110119-26
- diaph2: (increased width) WT + MO2-diaph2 ZDB-PUB-081028-11
- disc1: (increased width) WT + MO5-disc1 ZDB-PUB-110901-1; (condensed) WT + MO5-disc1 ZDB-PUB-110901-1
- disp1 (dispatched RND transporter family member 1): (quality) disp1<th6/th6> ZDB-PUB-060503-2; (quality) disp1<tf18b/tf18b> ZDB-PUB-060503-2; (quality) disp1<ty60/ty60> ZDB-PUB-060503-2; 9 more
- dkk3a: (dispersed) WT + MO1-dkk3a ZDB-PUB-100322-10; (U-shaped) WT + MO1-dkk3a ZDB-PUB-100322-10
- dlc: (shape) dlc<to202/to202> ZDB-PUB-970210-13; (morphology) dlc<tw212b/tw212b> ZDB-PUB-970210-13; (quality) dlc<tm98/tm98> ZDB-PUB-060503-2; 5 more
- dld (deltaD): (morphology) dld<tr233/tr233> ZDB-PUB-970210-13; (quality) dld<tr233/tr233> ZDB-PUB-060503-2; (quality) dld<tm223> ZDB-PUB-060503-2; 5 more
- dmd: (degenerate) dmd<tm90c/tm90c> ZDB-PUB-060503-2; (myofibril disorganized) dmd<pc2/pc2> (TU) ZDB-PUB-110124-17; (myofibril detached from somite) dmd<pc2/pc2> (TU) ZDB-PUB-120702-28; 15 more
- dmrt2a (doublesex and mab-3 related transcription factor 2a): (increased amount) TU + MO1-dmrt2a ZDB-PUB-180622-16; (spatial pattern) TU + MO1-dmrt2a ZDB-PUB-180622-16; (asymmetrical) WT + MO1-dmrt2a ZDB-PUB-070620-2; 5 more
- dmrt2b: (U-shaped) WT + MO2-dmrt2b ZDB-PUB-091005-5; (U-shaped) WT + MO1-dmrt2b + MO2-dmrt2b ZDB-PUB-091005-5; (U-shaped) WT + MO1-dmrt2b ZDB-PUB-091005-5
- dnaaf1: (decreased thickness) WT + MO3-dnaaf1 ZDB-PUB-100302-5; (elongated) WT + MO3-dnaaf1 ZDB-PUB-100302-5
- dnm1a (dynamin 1a): (C-shaped) AB + MO1-dnm1a + MO4-tp53 ZDB-PUB-230410-43; (C-shaped) AB + MO2-dnm1a + MO4-tp53 ZDB-PUB-230410-43
- dnm2a: (shortened) AB + MO2-dnm2a ZDB-PUB-130308-23; (condensed) WT + MO1-dnm2a ZDB-PUB-070409-26; (hypoplastic) AB + MO4-dnm2a ZDB-PUB-160205-3; 2 more
- doc: (quality) doc<tt258/tt258> ZDB-PUB-060503-2; (U-shaped) doc<tt258/tt258> ZDB-PUB-970210-9; (morphology) doc<tt202/tt202> ZDB-PUB-970210-9; 3 more
- dock5: (shape) WT + MO2-dock5 ZDB-PUB-070806-27
- drc4: (disorganized) WT + MO1-drc4 ZDB-PUB-090330-2; (malformed) WT + MO1-drc4 ZDB-PUB-110613-39
- dri: (quality) dri<mi98> ZDB-PUB-060503-2
- dsc2l: (absent) TL + MO4-dsc2l ZDB-PUB-120117-1; (morphology) TL + MO4-dsc2l ZDB-PUB-120117-1
- dsg2.1: (morphology) TL + MO1-dsg2.1 ZDB-PUB-120117-1; (absent) TL + MO1-dsg2.1 ZDB-PUB-120117-1
- dstyk: (decreased length) dstyk<cq75/cq75> (AB) ZDB-PUB-200128-2; (condensed) AB/TU + MO1-dstyk ZDB-PUB-130729-8; (decreased length) dstyk<zf3307/zf3307> (AB) ZDB-PUB-200128-2; 1 more
- dtwd2: (morphology) WT + MO1-dtwd2 ZDB-PUB-151109-1
- dub (duboraya): (increased width) WT + MO1-dub ZDB-PUB-061020-8
- dyrk3: (decreased amount) WT + MO1-dyrk3 ZDB-PUB-170712-6
- dysf: (anatomical compartment boundary shape) AB + MO2-dysf ZDB-PUB-110907-39
- dzip1: (U-shaped) dzip1<fo10a/fo10a> ZDB-PUB-100223-30; (hemorrhagic) dzip1<fo10a/fo10a> ZDB-PUB-100223-30
- eepd1: (morphology) AB/TU + MO2-eepd1 ZDB-PUB-160224-9; (nucleus morphology) AB/TU + MO2-eepd1 ZDB-PUB-160224-9
- efna1b: (decreased amount) AB + CRISPR1-efna1b + CRISPR2-efna1b + CRISPR3-efna1b + CRISPR4-efna1b ZDB-PUB-220408-7
- eif3f (eukaryotic translation initiation factor 3, subunit F): (fused with somite) AB + MO1-eif3f ZDB-PUB-100105-30
- eif3hb (eukaryotic translation initiation factor 3, subunit H, b): (immature) AB + MO1-eif3hb ZDB-PUB-100105-30
- elp3: (fast muscle cell disorganized) WT + MO1-elp3 ZDB-PUB-200207-22; (slow muscle cell undulate) WT + MO2-elp3 ZDB-PUB-200207-22; (slow muscle cell morphology) WT + MO2-elp3 ZDB-PUB-200207-22; 7 more
- erbb4a: (decreased amount) WT + MO3-erbb4a ZDB-PUB-181127-40
- esco2: (disorganized) WT + MO1-esco2 ZDB-PUB-110609-59
- f11r.1 (F11 receptor, tandem duplicate 1): (myofibril detached from somite) jam<tr254a/tr254a> (TU) ZDB-PUB-120702-28; (disorganized) jam<tr254a/tr254a> (TU) ZDB-PUB-120702-28
- fabp3: (morphology) WT + MO1-fabp3 ZDB-PUB-130710-132; (morphology) WT + MO2-fabp3 ZDB-PUB-130710-132
- fbxo5: (deformed) WT + MO4-fbxo5 ZDB-PUB-121102-7; (deformed) fbxo5<hi2648Tg/hi2648Tg> ZDB-PUB-121102-7
- fcho1: (increased width) AB + MO1-fcho1 ZDB-PUB-120410-13
- fcho2: (malformed) AB + MO1-fcho2 ZDB-PUB-120410-13
- fgf8a: (poorly differentiated) fgf8a<ti282a/ti282a> ZDB-PUB-980810-27; (increased distribution) fgf8a<ti282a/ti282a> ZDB-PUB-190614-11
- fgfr4: (decreased amount) AB + MO3-fgfr4 ZDB-PUB-170214-264
- fhl1a: (decreased amount) AB + MO1-fhl1a + MO2-fhl1a ZDB-PUB-180310-7; (decreased size) AB + MO1-fhl1a + MO2-fhl1a ZDB-PUB-180310-7; (shape) AB + MO1-fhl1a + MO2-fhl1a ZDB-PUB-180310-7; 1 more
- fkrp: (myoseptum deformed) y1Tg + MO1-fkrp ZDB-PUB-110921-31; (myofibril unstructured) y1Tg + MO1-fkrp ZDB-PUB-110921-31; (intersegmental vessel disorganized) y1Tg + MO1-fkrp ZDB-PUB-110921-31; 2 more
- fktn: (myofibril unstructured) y1Tg + MO2-fktn ZDB-PUB-110921-31; (myoseptum deformed) y1Tg + MO2-fktn ZDB-PUB-110921-31; (intersegmental vessel absent) y1Tg + MO2-fktn ZDB-PUB-110921-31; 2 more
- flcn: (U-shaped) AB + MO3-flcn ZDB-PUB-160709-3
- fn1a: (degenerate) fn1a<kt259/kt259> ZDB-PUB-060503-2
- fndc3a: (decreased amount) fndc3a<wue1/wue1> ZDB-PUB-190919-7
- foxc1a: (decreased size) foxc1a<nju18/nju18> ZDB-PUB-150301-7; (decreased amount) foxc1a<p162/p162> ZDB-PUB-150212-4; (decreased size) foxc1a<nju19/nju19> ZDB-PUB-150301-7; 2 more
- foxd3: (increased width) WT + MO1-foxd3 ZDB-PUB-060105-21
- foxd5: (shape) WT + MO1-foxd5 ZDB-PUB-091023-32; (disorganized) WT + MO1-foxd5 ZDB-PUB-091023-32; (deformed) WT + MO1-foxd5 ZDB-PUB-091023-32; 3 more
- foxh1: (fused with somite) foxh1<pr1/pr1> ZDB-PUB-110609-58
- foxj1b: (loose) TU + MO1-foxj1b ZDB-PUB-090319-5
- fto: (decreased size) AB/TL + MO1-fto ZDB-PUB-140415-24
- fut8a: (U-shaped) AB + MO1-fut8a ZDB-PUB-101115-20; (muscle cell decreased length) AB + MO1-fut8a ZDB-PUB-101115-20; (has fewer parts of type slow muscle cell) AB + MO1-fut8a ZDB-PUB-101115-20; 1 more
- fxr1: (disorganized) WT + MO3-fxr1 ZDB-PUB-100427-22; (U-shaped) WT + MO1-fxr1 ZDB-PUB-090807-7
- fzd2 (frizzled class receptor 2): (increased width) WT + MO2-fzd2 ZDB-PUB-010807-16; (condensed) WT + MO2-fzd2 ZDB-PUB-010807-16; (asymmetrical) WT + MO2-fzd2 + MO3-fzd2 ZDB-PUB-061020-8; 1 more
- gaa: (synaptic vesicle decreased amount) AB + MO2-gaa ZDB-PUB-210317-12; (cholinergic synapse swollen) AB + MO2-gaa ZDB-PUB-210317-12; (skeletal muscle acetylcholine-gated channel clustering decreased process quality) AB + MO2-gaa ZDB-PUB-210317-12; 3 more
- gan (gigaxonin): (U-shaped) AB + MO1-gan ZDB-PUB-190911-9
- gars1: (neuromuscular junction decreased area) gars1<s266/s266> ZDB-PUB-160325-7
- gata5: (malformed) WIK + CRISPR4-gata5 ZDB-PUB-220514-8; (malformed) WIK + CRISPR4-gata5 + CRISPR5-gata5 + CRISPR6-gata5 ZDB-PUB-220514-8
- gdf3: (spatial pattern) gdf3<zy51/zy51> (AB) ZDB-PUB-171117-6; (spatial pattern) gdf3<zy52/zy52> (AB) ZDB-PUB-171117-6; (U-shaped) gdf3<zy52/zy52> (AB) ZDB-PUB-171117-6; 7 more
- gdpd3a: (U-shaped) WT + MO1-gdpd3a ZDB-PUB-120510-20
- gfpt1: (clathrin-sculpted acetylcholine transport vesicle mislocalised medially) WT + MO1-gfpt1 ZDB-PUB-110214-35; (curved) WT + MO1-gfpt1 ZDB-PUB-110214-35
- gigyf2: (U-shaped) AB + MO1-gigyf2 ZDB-PUB-100112-28
- gko: (quality) gko<w27> ZDB-PUB-060503-2
- gli1: (U-shaped) gli1<ts269/ts269> ZDB-PUB-030307-2; (U-shaped) gli1<ts269/ts269> ZDB-PUB-110110-19
- gli2a: (U-shaped) gli2a<ty119/ty119> ZDB-PUB-030307-2; (morphology) gli2a<ty17a/ty17a> ZDB-PUB-970210-13; (quality) gli2a<ty17a/ty17a> ZDB-PUB-060503-2; 7 more
- glis2b: (broad) WT + MO1-glis2b ZDB-PUB-131025-1
- glw: (muscle cell disorganized) glw<b871/b871> ZDB-PUB-061227-7
- gne: (slow muscle cell decreased amount) WT + MO2-gne ZDB-PUB-140410-12; (U-shaped) WT + MO2-gne ZDB-PUB-140410-12
- gno: (quality) gno<m622> (AB) ZDB-PUB-060503-2; (morphology) gno<m622/m622> (AB) ZDB-PUB-970210-10
- gon4lb: (posterior side absent) gon4lb<tu24/tu24> ZDB-PUB-100105-1; (morphology) gon4lb<sq3/sq3> ZDB-PUB-070330-17; (shape) gon4lb<tu24/tu24> ZDB-PUB-100105-1; 3 more
- gpc4: (increased amount) gpc4<fr6/fr6> ZDB-PUB-160920-9; (increased width) gpc4<m119/m119> ZDB-PUB-100330-5; (U-shaped) gpc4<hi1688Tg/hi1688Tg> ZDB-PUB-040708-1; 7 more
- greb1: (morphology) WT + MO1-greb1 ZDB-PUB-200129-6; (decreased amount) WT + MO2-greb1 ZDB-PUB-200129-6; (increased distribution) WT + MO2-greb1 ZDB-PUB-200129-6; 4 more
- grip2a: (cuboid) grip2a<t2800> ZDB-PUB-050913-5
- grk3: (U-shaped) WT + MO1-grk3 ZDB-PUB-081001-3; (muscle pioneer decreased amount) WT + MO1-grk3 ZDB-PUB-081001-3; (U-shaped) grk3<i283/i283> ZDB-PUB-160427-5
- h2az2b (H2A.Z variant histone 2b): (decreased amount) WT + MO1-h2az2b ZDB-PUB-171104-2
- hdac1 (histone deacetylase 1): (decreased amount) hdac1<b382/b382> ZDB-PUB-070827-25; (U-shaped) hdac1<b382/b382> ZDB-PUB-070827-25
- hells: (decreased amount) WT + MO3-hells ZDB-PUB-170214-92
- hes6: (anterior-posterior axis increased length) hes6<zm00012575Tg/zm00012575Tg> (AB) ZDB-PUB-100726-3
- hhex: (intersegmental vein decreased amount) hhex<s721/s721>; nz101Tg; s843Tg ZDB-PUB-180715-2; (endothelial cell decreased amount) hhex<s722/s722> ZDB-PUB-180715-2; (intersegmental vein decreased amount) hhex<s722/s722>; nz101Tg; s843Tg ZDB-PUB-180715-2
- hirip3: (U-shaped) WT + MO1-hirip3 ZDB-PUB-120510-20
- hjv: (decreased thickness) WT + MO1-hjv + MO2-hjv ZDB-PUB-110207-19; (U-shaped) WT + MO1-hjv + MO2-hjv ZDB-PUB-110207-19
- hnrnpdl: (shape) WT + MO1-hnrnpdl ZDB-PUB-140513-312
- hook2: (morphology) WT + MO2-hook2 ZDB-PUB-190125-5
- hsp90aa1.1: (U-shaped) WT + MO3-hsp90aa1.1 ZDB-PUB-070629-25
- hsp90ab1: (U-shaped) WT + MO3-hsp90ab1 ZDB-PUB-070629-25
- hspb7: (malformed) WIK + CRISPR1-hspb7 + CRISPR2-hspb7 + CRISPR3-hspb7 ZDB-PUB-220514-8
- htra1a (HtrA serine peptidase 1a): (increased size) WT + MO1-htra1a ZDB-PUB-120907-8
- ier2a: (increased width) AB + MO1-ier2a ZDB-PUB-090204-7
- ift140: (decreased thickness) WT + MO1-ift140 ZDB-PUB-170721-10; (increased width) WT + MO1-ift140 ZDB-PUB-170721-10
- ift54: (elongated) WT + MO2-traf3ip1 ZDB-PUB-080331-10; (decreased thickness) WT + MO2-traf3ip1 ZDB-PUB-080331-10
- ift74: (decreased thickness) WT + MO1-ift74 ZDB-PUB-160804-5; (increased width) WT + MO1-ift74 ZDB-PUB-160804-5; (decreased thickness) WT + MO2-ift74 ZDB-PUB-160804-5; 3 more
- ift81: (increased width) WT + MO1-ift81 ZDB-PUB-180807-9; (decreased width) WT + MO1-ift81 ZDB-PUB-180807-9
- ift88: (disorganized) WT + MO1-ift88 ZDB-PUB-110613-39; (increased width) WT + MO4-ift88 ZDB-PUB-120905-15
- igf1ra (insulin like growth factor 1a receptor): (decreased amount) WT + MO1-igf1ra + MO2-igf1ra ZDB-PUB-060531-4
- igf1rb (insulin like growth factor 1b receptor): (decreased amount) WT + MO1-igf1rb + MO2-igf1rb ZDB-PUB-060531-4
- igf2a: (morphology) AB + MO1-igf2a ZDB-PUB-090921-16; (shape) AB/TU + MO2-igf2a + MO4-tp53 ZDB-PUB-090518-24
- igf2b: (morphology) AB + MO3-igf2b ZDB-PUB-090921-16
- ik: (increased amount) ik<zf3518/zf3518> ZDB-PUB-210402-1
- ino80e: (U-shaped) WT + MO1-ino80e ZDB-PUB-120510-20
- inpp5ka (inositol polyphosphate-5-phosphatase Ka): (muscle cell sparse) AB + MO2-inpp5ka ZDB-PUB-170214-14; (muscle cell undulate) AB + MO2-inpp5ka ZDB-PUB-170214-14; (muscle cell disorganized) AB + MO2-inpp5ka ZDB-PUB-170214-14; 5 more
- inppl1a: (decreased length) WT + MO1-inppl1a ZDB-PUB-100719-39; (increased width) WT + MO1-inppl1a ZDB-PUB-100719-39
- ip6k2a: (U-shaped) WT + MO3-ip6k2a ZDB-PUB-101101-11
- ipo8: (spatial pattern) ipo8<idv8/idv8> (TU) ZDB-PUB-210520-9
- iqgap3: (shape) WT + MO1-iqgap3 + MO5-tp53 ZDB-PUB-150820-4; (increased size) WT + MO1-iqgap3 + MO5-tp53 ZDB-PUB-150820-4
- itga5 (integrin subunit alpha 5): (degenerate) itga5<kt664> ZDB-PUB-060503-2; (degenerate) itga5<kt293/kt293> ZDB-PUB-060503-2; (quality) itga5<tbfe1/tbfe1> ZDB-PUB-060503-2; 2 more
- itga7: (morphology) WT + MO1-itga7 ZDB-PUB-080429-10
- itgb1b: (U-shaped) WT + MO3-itgb1b ZDB-PUB-100929-2; (U-shaped) WT + MO2-itgb1b ZDB-PUB-100929-2; (decreased amount) itgb1b<pc35/pc35> (TU) ZDB-PUB-181220-11
- jag2b: (decreased amount) AB + CRISPR3-jag2b + CRISPR4-jag2b + CRISPR5-jag2b + CRISPR6-jag2b ZDB-PUB-220408-7; (decreased amount) um14Tg + CRISPR3-jag2b + CRISPR4-jag2b + CRISPR5-jag2b + CRISPR6-jag2b ZDB-PUB-220408-7; (Notch signaling pathway decreased process quality) um14Tg + CRISPR3-jag2b + CRISPR4-jag2b + CRISPR5-jag2b + CRISPR6-jag2b ZDB-PUB-220408-7
- jmjd6: (morphology) WT + MO2-jmjd6 ZDB-PUB-041008-11; (decreased thickness) WT + MO2-jmjd6 ZDB-PUB-041008-11; (apoptotic process increased occurrence) WT + MO2-jmjd6 ZDB-PUB-041008-11
- josd1: (fused with somite) AB + MO1-josd1 ZDB-PUB-100105-30
- josd2: (fused with somite) AB + MO1-josd2 ZDB-PUB-100105-30
- kcnj13: (mislocalised) kcnj13<dhi2059Tg/+> ZDB-PUB-200618-4
- kctd10: (morphology) WT + MO2-kctd10 ZDB-PUB-140513-196
- kdm6al: (morphology) WT + MO1-kdm6al ZDB-PUB-070920-10; (morphology) WT + MO2-kdm6al ZDB-PUB-070920-10
- kif22: (U-shaped) WT + MO1-kif22 ZDB-PUB-120510-20; (contractile muscle fiber disorganized) WT + MO1-kif22 ZDB-PUB-120510-20; (contractile muscle fiber undulate) WT + MO1-kif22 ZDB-PUB-120510-20
- kif5ba: (cuboid) kif5ba<ae11/ae11> (AB) ZDB-PUB-150809-7; (cuboid) kif5ba<ae12/ae12> (AB) ZDB-PUB-150809-7; (cuboid) kif5ba<ae11/+>; kif5ba<ae12/+> (AB) ZDB-PUB-150809-7
- kif7: (shape) WT + MO1-kif7 ZDB-PUB-131107-5; (increased width) WT + MO1-kif7 ZDB-PUB-131107-5; (shape) WT + MO1-kif7 ZDB-PUB-170214-249; 1 more
- kik: (morphology) kik<tl209/tl209> ZDB-PUB-970210-9; (quality) kik<tl209> ZDB-PUB-060503-2
- kno: (quality) kno<cm17> ZDB-PUB-060503-2
- kon: (quality) kon<tc230/tc230> ZDB-PUB-060503-2; (morphology) kon<tc230/tc230> ZDB-PUB-970210-9
- lama1: (quality) lama1<tf235/tf235> ZDB-PUB-060503-2; (morphology) lama1<tt206/tt206> ZDB-PUB-970210-9; (morphology) lama1<tp82/tp82> ZDB-PUB-970210-9; 55 more
- lama2: (disorganized) lama2<cl501/cl501> (AB) ZDB-PUB-120907-20; (muscle cell detached from somite) lama2<teg15a/teg15a> ZDB-PUB-170228-1; (quality) lama2<tk209> ZDB-PUB-060503-2; 1 more
- lama4 (laminin subunit alpha 4): (U-shaped) WT + MO1-lama4 ZDB-PUB-120807-39; (morphology) WT + MO1-lama4 ZDB-PUB-080429-10
- lamb1a (laminin subunit beta 1a): (quality) lamb1a<m135> (AB) ZDB-PUB-060503-2; (condensed) lamb1a<tl17b/tl17b> ZDB-PUB-970210-13; (morphology) lamb1a<m189/m189> (AB) ZDB-PUB-970210-10; 27 more
- lamb2: (myofibril detached from somite) lamb2<tm272a/tm272a> (TU) ZDB-PUB-120702-28; (disorganized) lamb2<tm272a/tm272a> (TU) ZDB-PUB-120702-28; (degenerate) lamb2<tm272a/tm272a> ZDB-PUB-060503-2; 4 more
- lamc1: (quality) lamc1<tm89/tm89> ZDB-PUB-060503-2; (quality) lamc1<ti263a/ti263a> ZDB-PUB-060503-2; (condensed) lamc1<to216a/to216a> ZDB-PUB-970210-13; 36 more
- lamc3: (mislocalised) nim5Tg + MO1-lamc3 + MO4-tp53 ZDB-PUB-180209-2
- larp6a: (decreased size) WT + MO1-larp6a + MO2-larp6a ZDB-PUB-090616-8; (malformed) WT + MO1-larp6a + MO2-larp6a ZDB-PUB-090616-8
- ldb3a: (disorganized) WT + MO1-ldb3a ZDB-PUB-060921-23; (condensed) WT + MO1-ldb3a ZDB-PUB-060921-23; (deformed) WT + MO1-ldb3a ZDB-PUB-060921-23; 2 more
- lef1: (decreased amount) WT + MO1-lef1 ZDB-PUB-090616-54
- lmna: (slow muscle cell damaged) lmna<ot300/ot300> ZDB-PUB-211003-3; (slow muscle cell damaged) lmna<ot300/+> ZDB-PUB-211003-3
- lmo2: (malformed) WIK + CRISPR2-lmo2 + CRISPR3-lmo2 + CRISPR4-lmo2 ZDB-PUB-220514-8; (malformed) WIK + CRISPR3-lmo2 ZDB-PUB-220514-8
- loxa: (shape) WT + MO2-loxa ZDB-PUB-080512-9; (condensed) WT + MO2-loxa ZDB-PUB-080512-9
- loxl1: (morphology) WT + MO1-loxl1 ZDB-PUB-070625-5; (morphology) WT + MO2-loxl1 ZDB-PUB-070625-5
- lpin1a (lipin 1a): (spatial pattern) AB + MO2-lpin1a ZDB-PUB-210120-2
- lpp (LIM domain containing preferred translocation partner in lipoma): (condensed) AB + MO1-lpp ZDB-PUB-080630-16; (condensed) AB + MO2-lpp ZDB-PUB-080630-16; (increased width) AB + MO2-lpp ZDB-PUB-080630-16; 1 more
- lratb.1: (increased size) AB/TL + MO1-lratb.1 ZDB-PUB-061116-13; (malformed) AB/TL + MO1-lratb.1 ZDB-PUB-061116-13
- lrsam1: (disorganized) TL + MO2-lrsam1 ZDB-PUB-111027-44; (disorganized) TL + MO1-lrsam1 ZDB-PUB-111027-44
- luc: (morphology) luc<tm95c/tm95c> ZDB-PUB-970210-9; (quality) luc<tm95c> ZDB-PUB-060503-2; (quality) luc<ty18> ZDB-PUB-060503-2; 1 more
- lurap1: (disorganized) WT + MO1-lurap1 ZDB-PUB-161110-16; (sarcomere absent) WT + MO1-lurap1 ZDB-PUB-161110-16
- map2k4b: (increased width) WT + MO1-map2k4b ZDB-PUB-100625-9
- map2k7: (irregular spatial pattern) WT + MO1-map2k7 ZDB-PUB-100625-9
- mapk3: (morphology) WT + MO1-mapk3 ZDB-PUB-071118-49; (deformed) WT + MO3-mapk3 ZDB-PUB-080610-3; (U-shaped) WT + MO5-mapk3 ZDB-PUB-120510-20; 1 more
- mapk9: (increased width) WT + MO1-mapk9 ZDB-PUB-100625-9
- maza: (U-shaped) WT + MO1-maza ZDB-PUB-120510-20
- mbnl2: (U-shaped) WT + MO4-mbnl2 ZDB-PUB-110214-19; (U-shaped) WT + MO2-mbnl2 ZDB-PUB-110214-19; (U-shaped) WT + MO1-mbnl2 ZDB-PUB-110214-19; 1 more
